Compound: acetoside
Species: Homo sapiens
Database: DSigDB
Evidence: PubChem bioassay activity

Targets (5):
- BAZ2B (bromodomain adjacent to zinc finger domain 2B): Potency 31.6228 uM
- GFER (growth factor, augmenter of liver regeneration)
- GSTO1 (glutathione S-transferase omega 1)
- MRGPRX1 (MAS related GPR family member X1)
- PLA2G7 (phospholipase A2 group VII)
